Organism: Rattus norvegicus
Source: Rat Genome Database disease ontology annotations
Evidence codes: ISO sequence orthology

Genes annotated directly (18):
- Ugt1a1 (UDP glucuronosyltransferase family 1 member A1): ISO from CTD PMID:20946520
- Tp53 (tumor protein p53): ISO from CTD PMID:17290066
- Nppa (natriuretic peptide A): ISO from CTD PMID:18717826
- Chi3l1 (chitinase 3 like 1): severity, ISO PMID:15541818
- Mtor (mechanistic target of rapamycin kinase): ISO from CTD PMID:20946520
- Rassf1 (Ras association domain family member 1): ISO PMID:12222680
- Tnf (tumor necrosis factor): severity, ISO PMID:8624296
- Pycard (PYD and CARD domain containing): ISO from CTD PMID:16778195
- Nqo1 (NAD(P)H quinone dehydrogenase 1): susceptibility, ISO PMID:11679176
- Tnfsf10 (TNF superfamily member 10): ISO PMID:16313792
- Smarca4 (SWI/SNF related BAF chromatin remodeling complex subunit ATPase 4): ISO from CTD PMID:24658001
- Rb1 (RB transcriptional corepressor 1): ISO from OMIM
- Chrm3 (cholinergic receptor, muscarinic 3): ISO PMID:20150622
- Wif1 (Wnt inhibitory factor 1): ISO PMID:14517837
- Birc5 (baculoviral IAP repeat-containing 5): ISO from CTD PMID:15981204
- Ikzf3 (IKAROS family zinc finger 3): ISO PMID:24823637
- Il6 (interleukin 6): disease progression, ISO PMID:20592377
- Tert (telomerase reverse transcriptase): susceptibility, ISO PMID:24761905

Further genes annotated to more specific terms (88):
Acvr1b, Adcy1, Apoa1, Apoc3, Ascl1, Atm, Atrx, Avp, Axin2, B2m, Bcl2, Bclaf1, Brca2, Ccnd1, Cdkn1b, Cdyl, Chek2, Chrna3, Chrna5, Chrna9, Chrnb4, Ckb, Cntnap2, Col22a1, Col4a2,
Crebbp, Csf1r, Csf3, Cyp24a1, Dip2c, Dnmt3b, E2f1, Eef2, Egfr, Elavl2, Ep300, Epha7, Fat1, Fgfr1, Foxa1, Grik3, Grm8, Grp, Hbb-b1, Hspa1a, Hspa1b, Id2, Insm1, Itgb1, Kdm6a,
Khsrp, Kif21a, Kit, Kmt2a, Kmt2d, Krt14, Lama3, Lamb3, Lamc2, Lyrm9, Max, Mthfr, Myc, Mycl, Ndrg1, Pbrm1, Pik3ca, Pik3r1, Plscr4, Pten, Ptk2, Rad52, Rarb, Rassf8, Rictor,
Rims2, Runx1t1, Satb2, Skp2, Slit2, Sox2, Tmem132d, Tp73, Trpa1, Ttr, Ubxn11, Xpo5, Zdbf2

Disease: small cell carcinoma
A carcinoma that is an undifferentiated neoplasm composed of primitive-appearing cells.
Identifier: DOID:0050685
Synonyms: oat cell carcinoma; oat cell carcinomas; SCCL; SCLC; SCLC1; small cell carcinomas
Parent terms: is a carcinoma
Child terms with annotated genes: lung small cell carcinoma (90); esophagus small cell carcinoma (1); prostate small cell carcinoma (1)
